Stickler syndrome 1
Homo sapiens, Rat Genome Database disease ontology annotations

A Stickler syndrome that has material basis in heterozygous mutation in the COL2A1 gene on chromosome 12q13.

Identifier: DOID:0080676
Synonyms: AOM; hereditary arthro-ophthalmo-dystrophy; hereditary arthro-ophthalmopathy; hereditary progressive arthroophthalmopathy; Oculoskeletal dysplasia 1; Stickler dysplasia
Parent terms: is a autosomal dominant disease; is a Stickler syndrome
Evidence codes: EXP inferred from experiment; IAGP association of genotype and phenotype; ISO sequence orthology

Genes annotated directly (1):
- COL2A1 (collagen type II alpha 1 chain): EXP from CTD; IAGP from ClinVar; IAGP from OMIM; 30 more
